Organism: Mus musculus
Source: Enrichr library MGI Mammalian Phenotype 2017
Set type: genes associated with a phenotype

Genes (20):
Arhgef4, Ace, Cav2, Apc, Msh2, APOBEC3B, Rhoj, S1pr2, Mmp13, Lats1, Plk3, Ar, Il12rb2, Cxcr2, Prdx1, Tsc1, Mmp9, Fos, Plau, Sf1

Gene set: MP:0003448 abnormal tumor morphology
